Organism: Homo sapiens
Source: Enrichr library Rummagene transcription factors
Set type: gene sets mined from supplementary tables of open-access papers
Resource: https://rummagene.com/

Genes (315):
BST2, SCAF4, MCM7, SASH1, USP8, APOBEC3H, MRPL22, TIMM10, SLC25A11, RTN2, BMI1, HSPB1, IFITM3, CDK9, RRP7A, MGAT2, TPM3, MKRN2, TRIM33, DHRS3, PPP1R10, DTX3L, ALDH3A2, LPL, PCNA,
MTMR12, TPX2, CMIP, MCM2, ASAH1, GHITM, PIP4K2C, PRP4K, OAS1, CLASP2, RBBP4, ZEB2, RAB3IL1, USP10, PIK3CD, STAT1, DCTN5, RNF13, PELO, OARD1, DCK, MX2, UBXN6, ISOC1, IKBKB,
DDX24, EMC1, IPO4, SKIC2, AP1G1, ISG15, CASP4, POLE3, FDFT1, LRRC31, SSNA1, MRPL19, DENND10P1, COA6, SLC16A7, PITPNA, TK1, IDH3G, FGG, TACC3, MARK3, MAPK9, PAK1, APOBEC3G, PLEKHA2,
NEK6, DESI1, GTF2E1, AASDHPPT, DHFR2, NUDT9, RASA3, NOL7, CPM, DLGAP4, CTDSPL2, IDE, ANO10, HMBS, MAPK3, MX1, PPFIBP1, MSH3, RAB21, CMC1, LSM5, HSD17B7, RFTN1, SPN, YY1,
EXOC3, F11R, RASSF5, CTSL, CLYBL, PARP9, TRNT1, THTPA, ALDH9A1, LIG1, POLI, CALCOCO2, NT5DC1, EDC3, YEATS4, RIGI, OAS2, VPS35L, ZFR, PGRMC1, CALU, NEK7, TOP2A, TMEM184C, AGPAT5,
GGA3, AAMP, LTV1, NDUFB3, PFKFB2, RNMT, KIFC1, IDH1, PDP1, CNOT12, TRIM59, FNDC3B, EPB41L3, PRXL2A, ATAD2, INTS14, SNAP29, RRM1, RASSF4, MTMR14, EIF3J, MRPL17, GLIPR1, SLC38A1, TPM1,
SMAD2, MMAB, IQGAP3, MRPL54, APOBEC3F, CD46, TOMM20, CPQ, CYTH4, LCP2, RAPGEF1, CNPY2, COMMD1, PUS1, LPCAT2, KIF4A, SCYL2, SMARCA4, HVCN1, CCNK, MRPL50, ACYP1, KLC1, NCF2, VPS45,
SRFBP1, CASP5, NDUFA6, FCGR2A, KIF5B, CMPK2, TMPPE, KCTD5, TYMS, MARCKS, LSM14B, CD14, EEPD1, CHURC1, MCM5, TMED7-TICAM2, MTM1, PGGT1B, RER1, MYO1B, SFXN3, FBXW11, ECM1, APOBEC3D, SESN1,
GPAT4, NCF4, POLD1, KIF4B, TRIP4, CFDP1, CMC2, MRPL10, USE1, PES1, RBM5, CTSV, ABI1, DNTTIP1, NUSAP1, LNPK, ISCU, TMED3, UBE2C, ME1, TMED7, GSTZ1, PDSS2, OXR1, TFRC,
NGLY1, LRRC40, SYAP1, MCM6, GIT1, SNRNP27, PRKAB2, NDC1, GRN, MMP9, MCEMP1, RRP7BP, RAB22A, SATB2, EMILIN2, WASHC3, CHAMP1, RASA1, LPP, ERLIN1, TPMT, GALNT1, RAB11FIP1, MTIF2, COG1,
APOBEC3B, MRPL15, TMED4, ZMYM3, THOC7, EML4, COMMD3-BMI1, EMC3, FLYWCH2, TRIM13, MCM3, SPC24, PPP2R1B, SIPA1, TPRKB, RBM22, HSPBP1, EVI2B, RNF14, GNS, STAT2, WDHD1, DNTTIP2, IFI30, PTBP3,
LYST, CUTA, GOSR1, BHLHE22, HDHD5, APAF1, PSMA1, RALA, NIPSNAP3A, INA, MYO1G, FTL, DENND10, EDEM3, TBC1D9B, IFITM2, FAM120B, RAB27A, NKRF, NACC1, SSH3, MCM4, FANCI, UHRF1, MTCH1,
CTSZ, DHFR, BABAM2, RXRA, NUP37, NMI, UBE2H, ST14, RASAL2, NIPSNAP3B, VPS33A, MAN2A1, RBM12B, CSTF2, BCL10

Gene set: PMC9675280-12950 2022 317 MOESM3 ESM.xlsx-siPAD2 LPS Vs siCON LPS-Unnamed 1 IRF6
Study: PMC9675280
